Organism: Gallus gallus
Source: Gene Ontology annotations
Aspect: biological process
Evidence codes: IEA electronic annotation

Genes annotated directly (2):
- PARK7 (Parkinsonism associated deglycase): involved in, IEA
- VPS35 (VPS35 retromer complex component): involved in, IEA

GO term: positive regulation of dopamine biosynthetic process
Any process that activates or increases the frequency, rate or extent of dopamine biosynthetic process.
Identifier: GO:1903181
Synonyms: positive regulation of dopamine anabolism; positive regulation of dopamine biosynthesis; positive regulation of dopamine formation; positive regulation of dopamine synthesis; up regulation of dopamine anabolism; up regulation of dopamine biosynthesis
Parent terms: is a positive regulation of biosynthetic process; is a positive regulation of dopamine metabolic process; is a regulation of dopamine biosynthetic process
Regulates: positively regulates dopamine biosynthetic process
